GO term: regulation of retrograde transport, endosome to Golgi
Species: Homo sapiens
Database: Gene Ontology annotations
Description: Any process that modulates the frequency, rate or extent of retrograde transport, endosome to Golgi.
Identifier: GO:1905279
Synonyms: regulation of retrograde (endosome to Golgi) transport
Parent terms: is a regulation of intracellular transport; is a regulation of vesicle-mediated transport
Regulates: regulates retrograde transport, endosome to Golgi
Child terms with annotated genes: negative regulation of retrograde transport, endosome to Golgi (1); positive regulation of retrograde transport, endosome to Golgi (2)
Aspect: biological process
Evidence codes: IEA electronic annotation; IGI genetic interaction; IMP mutant phenotype; NAS non-traceable author statement

Genes annotated directly (6):
- ATP9A (ATPase phospholipid transporting 9A): involved in, IMP PMID:30213940; NAS PMID:30213940
- DOP1B (DOP1 leucine zipper like protein B): involved in, NAS PMID:30213940
- LRRK2 (leucine rich repeat kinase 2): involved in, IGI with UniProtKB:Q7KVL7 (occurs in dopaminergic neuron) PMID:23395371
- MON2 (MON2 regulator of endosome-to-Golgi trafficking): involved in, NAS PMID:30213940
- RAB29 (RAB29, member RAS oncogene family): involved in, IEA
- USP7 (ubiquitin specific peptidase 7): involved in, IMP PMID:26365382

Complexes and other annotated entities (1):
- ATP9A-DOP1B-MON2, golgi transporter complex: involved in, NAS PMID:30213940

Further genes annotated to more specific terms (3):
ARFIP1, EIPR1, PRKN
